Organism: Saccharomyces cerevisiae S288C
Source: Saccharomyces Genome Database phenotype annotations

Genes whose perturbation gives this phenotype (1):
- UGA2 (succinate-semialdehyde dehydrogenase (NAD(P)(+))): null, classical genetics, gamma-hydroxybutyrate content is increased by 5-fold relative to wt PMID:27037708

Phenotype: chemical compound accumulation: decreased (4-hydroxybutyric acid)
Parent terms: is a chemical compound accumulation: decreased
